GO term: cartilage condensation
Species: Rattus norvegicus
Database: Gene Ontology annotations
Description: The condensation of mesenchymal cells that have been committed to differentiate into chondrocytes.
Identifier: GO:0001502
Parent terms: is a cell aggregation; part of skeletal system morphogenesis; part of cartilage development
Aspect: biological process
Evidence codes: IBA biological aspect of ancestor; IEA electronic annotation; IEP expression pattern; ISO sequence orthology; ISS sequence or structural similarity

Genes annotated directly (10):
- Chad (chondroadherin): involved in, IEP PMID:9461555
- Sox9 (SRY-box transcription factor 9): acts upstream of or within, ISO | involved in, ISS
- Fgf6 (fibroblast growth factor 6): acts upstream of or within, ISO | involved in, IEA
- Sulf1 (sulfatase 1): involved in, ISS
- Wnt7a (Wnt family member 7A): involved in, IEA; ISO
- Otor (otoraplin): acts upstream of or within, ISO | involved in, IBA
- Sox6 (SRY-box transcription factor 6): involved in, ISS; ISO
- Sox5 (SRY-box transcription factor 5): involved in, ISS; ISO
- Mapk14 (mitogen activated protein kinase 14): involved in, ISO
- Fgf4 (fibroblast growth factor 4): acts upstream of or within, ISO | involved in, IEA

Genes annotated directly: acts upstream of or within, ISO (13):
Mycn, Uncx, Ror2, Col11a1, Col2a1, Acan, Barx2, Pkd1, Ccn2, Thra, Myf5, Tgfb2, Bmpr1b
